spondyloepimetaphyseal dysplasia, Li-Shao-Li type
Danio rerio, Alliance of Genome Resources disease annotations

A spondyloepimetaphyseal dysplasia that is characterized by childhood-onset defective skeletal development, including disproportionate short stature with relatively short lower limbs, limited joint flexion, premature osteoarthritis-like changes in weight-bearing joints, and low bone mass and that has material basis in heterozygous mutation in the CCN2 gene on chromosome 6q23.

Identifier: DOID:0051046
Synonyms: SEMDLSL
Parent terms: is a spondyloepimetaphyseal dysplasia
Evidence codes: IEA electronic annotation

Associated genes (2):
- ccn2a (cellular communication network factor 2a): implicated via orthology, IEA based on CCN2 (Hsa)
- ccn2b (cellular communication network factor 2b): implicated via orthology, IEA based on CCN2 (Hsa)
